Organism: Homo sapiens
Source: Harmonizome dataset DISEASES Experimental Gene-Disease Association Evidence Scores
Set type: disease
Association: gene-disease associations by integrating evidence from experimental studies
Measurement: genetic association by data aggregation from genome-wide association and other genetic association studies

Genes (71):
- SLC2A9 (solute carrier family 2 member 9)
- ABCG2 (ATP binding cassette subfamily G member 2 (JR blood group))
- PDZK1 (PDZ domain containing 1)
- SLC17A3 (solute carrier family 17 member 3)
- SLC22A11 (solute carrier family 22 member 11)
- INHBC (inhibin subunit beta C)
- KRTCAP2 (keratinocyte associated protein 2)
- TRIM46 (tripartite motif containing 46)
- MAP4K2 (mitogen-activated protein kinase kinase kinase kinase 2)
- HNF4G (hepatocyte nuclear factor 4 gamma)
- HLF (HLF transcription factor, PAR bZIP family member)
- A1CF (APOBEC1 complementation factor)
- SFMBT1 (Scm like with four mbt domains 1)
- VEGFA (vascular endothelial growth factor A)
- IGF1R (insulin like growth factor 1 receptor)
- SLC17A1 (solute carrier family 17 member 1)
- UBE2Q2 (ubiquitin conjugating enzyme E2 Q2)
- OVOL1 (ovo like transcriptional repressor 1)
- BAZ1B (bromodomain adjacent to zinc finger domain 1B)
- ATXN2 (ataxin 2)
- R3HDM2 (R3H domain containing 2)
- NRXN2 (neurexin 2)
- TMEM171 (transmembrane protein 171)
- SF1 (splicing factor 1)
- NFAT5 (nuclear factor of activated T cells 5)
- SGK1 (serum/glucocorticoid regulated kinase 1)
- GCKR (glucokinase regulator)
- RREB1 (ras responsive element binding protein 1)
- SLC22A12 (solute carrier family 22 member 12)
- ZNF518B (zinc finger protein 518B)
- PRKAG2 (protein kinase AMP-activated non-catalytic subunit gamma 2)
- CARMIL1 (capping protein regulator and myosin 1 linker 1)
- SLC16A9 (solute carrier family 16 member 9)
- BCAS3 (BCAS3 microtubule associated cell migration factor)
- STC1 (stanniocalcin 1)
- ORC4 (origin recognition complex subunit 4)
- MLXIP (MLX interacting protein)
- HNF1A (HNF1 homeobox A)
- PYGM (glycogen phosphorylase, muscle associated)
- CERS2 (ceramide synthase 2)
- INSR (insulin receptor)
- ADPGK (ADP dependent glucokinase)
- QRICH2 (glutamine rich 2)
- B4GALT1 (beta-1,4-galactosyltransferase 1)
- FRK (fyn related Src family tyrosine kinase)
- CLDN24 (claudin 24)
- FGF5 (fibroblast growth factor 5)
- FGFR2 (fibroblast growth factor receptor 2)
- OR13C8 (olfactory receptor family 13 subfamily C member 8)
- CRIP3 (cysteine rich protein 3)
- SLC22A7 (solute carrier family 22 member 7)
- PJA2 (praja ring finger ubiquitin ligase 2)
- USP2 (ubiquitin specific peptidase 2)
- SLC10A2 (solute carrier family 10 member 2)
- SMIM21 (small integral membrane protein 21)
- MC4R (melanocortin 4 receptor)
- BMPR2 (bone morphogenetic protein receptor type 2)
- SHF (Src homology 2 domain containing F)
- GAD1 (glutamate decarboxylase 1)
- ARID1B (AT-rich interaction domain 1B)
- DAB2 (DAB adaptor protein 2)
- KCNMB2 (potassium calcium-activated channel subfamily M regulatory beta subunit 2)
- LACC1 (laccase domain multifunctional purine nucleosidase 1)
- MYO18B (myosin XVIIIB)
- VSTM4 (V-set and transmembrane domain containing 4)
- TENM2 (teneurin transmembrane protein 2)
- METTL6 (methyltransferase 6, tRNA N3-cytidine)
- WDR1 (WD repeat domain 1)
- SLC48A1 (solute carrier family 48 member 1)
- ARHGAP26 (Rho GTPase activating protein 26)
- DACH1 (dachshund family transcription factor 1)

Gene list: gout
Hereditary metabolic disorder characterized by recurrent acute arthritis, hyperuricemia and deposition of sodium urate in and around the joints, sometimes with formation of uric acid calculi. (Experimental Factor Ontology, EFO_0004274)
